Organism: Mus musculus
Source: CellMarker 2.0
Tissue: Heart
Condition: normal

Marker genes (4):
- Cspg4 (chondroitin sulfate proteoglycan 4): experiment (PMID 30912746, 34152268)
- Myh11 (myosin, heavy polypeptide 11, smooth muscle): experiment (PMID 34152268)
- Pdgfrb (platelet derived growth factor receptor, beta polypeptide): experiment (PMID 30912746, 34152268)
- Mcam (melanoma cell adhesion molecule): experiment (PMID 34152268)

Cell type: Mural cell, Heart
Cell Ontology: CL:0008034
Papers: Single-cell expression profiling reveals dynamic flux of cardiac stromal, vascular and immune cells in health and injury. eLife 2019 (PMID 30912746) | Single-cell transcriptomics defines heterogeneity of epicardial cells and fibroblasts within the infarcted murine heart. eLife 2021 (PMID 34152268)
